Disease: Plagiocephaly, Nonsynostotic
Species: Homo sapiens
Database: Rat Genome Database disease ontology annotations
Description: A deformity of the SKULL that is not due to bone fusion (SYNOSTOSIS), such as craniosynostoses, and is characterized by an asymmetric skull and face. It is observed with an increased frequency in INFANTS after the adoption of supine sleeping recommendations to prevent SUDDEN INFANT DEATH SYNDROME.
Identifier: DOID:9008082
Synonyms: Deformational Plagiocephalies; Deformational Plagiocephaly; Positional Plagiocephalies; Positional Plagiocephaly
Parent terms: is a Plagiocephaly
Evidence codes: EXP inferred from experiment

Genes annotated directly (1):
- FGFR2 (fibroblast growth factor receptor 2): EXP from CTD PMID:9152842
